Organism: Danio rerio
Source: FishEnrichr library Phenotype GeneRIF
Set type: genes linked to the term through PubMed papers that mention both

Genes (9):
tp53, plk1, dmbx1a, kif11, fbxo5, map9, aspm, aurka, vsx2

Set: mitotic cell cycle arrest
